Sertraline
Homo sapiens, Harmonizome dataset DrugBank Drug Targets

A member of the class of tetralins that is tetralin which is substituted at positions 1 and 4 by a methylamino and a 3,4-dichlorophenyl group, respectively (the S,S diastereoisomer). A selective serotonin-reuptake inhibitor (SSRI), it is administered orally as the hydrochloride salt as an antidepressant for the treatment of depression, obsessive-compulsive disorder, panic disorder and post-traumatic stress disorder. (Chemical Entities of Biological Interest Ontology, CHEBI_9123)

Link: http://www.drugbank.ca/drugs/DB01104
Set type: drug
Association: protein-drug associations by manual literature curation
Measurement: association by literature curation

Genes (5):
- CYP2B6 (cytochrome P450 family 2 subfamily B member 6)
- SLC6A3 (solute carrier family 6 member 3)
- SLC6A4 (solute carrier family 6 member 4)
- MAOA (monoamine oxidase A)
- MAOB (monoamine oxidase B)
